# Supernumerary vertebrae

Organism: Homo sapiens
Source: Human Phenotype Ontology gene annotations

Genes with this phenotype in their diseases (2):
- PAX3 (paired box 3): Waardenburg syndrome type 1 (OMIM:193500)
- DHODH (dihydroorotate dehydrogenase (quinone)): postaxial acrofacial dysostosis (OMIM:263750)

Further genes annotated to more specific terms (2):
- GDF11 (growth differentiation factor 11)
- GPC3 (glypican 3)

Identifier: HP:0002946
Parent terms: is a Supernumerary bones of the axial skeleton; is a Abnormal number of vertebrae
Child terms with annotated genes: Six lumbar vertebrae (2)
